Organism: Homo sapiens
Source: Enrichr library ARCHS4 TFs Coexp
Set type: genes whose expression correlates most with the named gene across public RNA-seq samples
Resource: http://amp.pharm.mssm.edu/archs4

Genes (299):
ABCB9, ABRAXAS1, AC012454.4, AC016712.1, AC073065.3, AC110926.4, AC111200.2, AC156455.2, ADAMTSL3, ADGRD2, AFG2A, AGO3, AL132640.1, AL353898.1, AL354828.2, AMD1P4, AMN1, ANKRD36, ANKRD36B, AP006285.1, AP006285.2, AP4S1, ARK2C, ASB18, ASB3,
ASTN2, ATP1A4, BAZ2B, BCAS4, BEX1, BPHL, C15orf40, C17orf75, C1orf167, C2orf81, C2orf92, C4orf36, CA5A, CA5B, CACNB4, CACNG8, CATSPER2, CC2D2A, CCDC122, CCDC30, CCNB3P1, CDKAL1, CDKL5, CEACAM22P, CFAP92,
CFAP97D1, CHRNA7, CHRNB4, CRYBB2P1, CTC-209L16.1, CTC-281F24.3, CTD-2521M24.4, CTD-3131K8.1, CYB5R5, CYP3A43, CYP46A1, CYSLTR1, DAAM1, DDX25, DHODH, DISP2, DOCK8-AS1, DZANK1, EFCAB11, EFCAB12, EIF3EP2, ELAVL2, ELAVL4, EXOSC6, F2RL3,
FAAP24, FAM161A, FAM221A, FAM228B, FBXL20, FBXO48, FDXACB1, FLJ42102, FOXL2NB, FRRS1L, FSIP2, FTO, FZD3, GEMIN6, GFOD2, GNRHR2, GPR137C, GPR155, GPR82, GRM6, GSTM3P1, GSTO2, GTF2IP7, GTF2IRD2, GYG2P1,
HADHAP1, HCAR1, HERC2P5, HERC2P8, HMGB1P47, HSP90AB7P, HYKK, INA, INTU, IRGQ, IZUMO2, KB-1980E6.2, KCNG4, KCTD19, KIF3A, KIF6, KIR3DX1, L3MBTL1, LDHAL6CP, LENG9, LETM2, LINC02210, LINC03042, LRRC36, LYPD5,
MAP1B, MAPKAPK5, MAS1, MBD5, MCF2L2, MDM4, METTL2B, MGAT4C, MOGAT3, MORN3, MPLKIP, MPV17L, MRPS17P1, MTCO1P25, MTND4P30, MYO6, NPFFR1, NUGGC, ODF2L, OLA1P3, OPRM1, OR7D2, OR7E94P, ORC4, P2RX5-TAX1BP3,
PAAF1, PAK3, PBOV1, PCDHA10, PCDHA4, PCDHA9, PCDHB1, PCDHGA6, PDCD6IPP2, PDE4C, PDZD7, PGBD4, PKD1L2, PLA2G4C, PLEKHA1, PPP5D1P, PRR19, PRSS27, PTGES3L, RGPD5, RHBG, RIC3, RILPL1, RIMS2, RIPPLY3,
RNFT2, RP1-296G17.3, RP1-34L19.1, RP1-76C18.1, RP11-1016B18.1, RP11-111M22.2, RP11-153M7.3, RP11-15G8.1, RP11-229P13.2, RP11-270M14.1, RP11-286N22.8, RP11-307A17.2, RP11-339B9.1, RP11-341N2.5, RP11-34P1.1, RP11-365F18.3, RP11-366M4.17, RP11-386I23.1, RP11-445J14.1, RP11-455G16.1, RP11-483G21.3, RP11-484L7.2, RP11-570L14.1, RP11-586D19.1, RP11-617J18.1,
RP11-74M13.4, RP5-1000K24.2, RPS6KA5, SANBR, SCAI, SENP7, SERF1A, SFXN2, SLC35E3, SLC9A4, SLFN12L, SMG1P4, SNRNP35, SOBP, SPATA6L, SPINK9, SPIRE2, SPRYD4, SPRYD7, SRARP, SRGAP1, SRGAP3, SSTR2, STMN2, SUZ12P1,
SVOP, TADA2A, TBC1D32, TCEANC2, TLCD2, TMEM105, TMEM116, TMEM192, TMEM212, TMEM213, TMEM266, TMPRSS11BNL, TOGARAM2, TPTE2P2, TRAF3IP2, TRIM73, TSLIG3C, TTC3, TUBA1A, TVP23C, UQCRHL, USHBP1, USP8, WDPCP, WDR17,
WDR19, WFDC8, WTIP, XKR9, YWHAQP5, ZBTB25, ZBTB8A, ZBTB8B, ZC3H8, ZDHHC15, ZKSCAN3, ZNF157, ZNF26, ZNF273, ZNF283, ZNF286B, ZNF333, ZNF347, ZNF37BP, ZNF382, ZNF383, ZNF397, ZNF431, ZNF445, ZNF470,
ZNF506, ZNF527, ZNF556, ZNF562, ZNF626, ZNF665, ZNF667, ZNF674, ZNF70, ZNF713, ZNF716, ZNF726, ZNF738, ZNF774, ZNF785, ZNF793, ZNF8, ZNF814, ZNF835, ZNF850, ZNF875, ZNF891, ZNF969P, ZNF99

Gene list: ZFP14 human tf ARCHS4 coexpression
